Gene set: eif4e
Species: Homo sapiens
Database: Harmonizome dataset GeneRIF Biological Term Annotations
Description: eukaryotic translation initiation factor 4E. The protein encoded by this gene is a component of the eukaryotic translation initiation factor 4F complex, which recognizes the 7-methylguanosine cap structure at the 5' end of cellular mRNAs. The encoded protein aids in translation initiation by recruiting ribosomes to the mRNA. Association of this protein with the 4F complex is the rate-limiting step in translation initiation. Three transcript variants encoding different isoforms have been found for this gene. [provided by RefSeq, Jan 2012] (NCBI Entrez Gene Database, 1977)
Set type: biological term
Association: gene-biological term associations from literature-supported statements describing functions of genes
Measurement: association by literature curation

Genes (59):
AGO2, AKT1, BAX, BCL2, CCND1, CEBPA, DDX3X, EIF2S1, EIF4E, EIF4E2, EIF4EBP1, EIF4EBP2, EIF4EBP3, EIF4ENIF1, EIF4G1, ELAVL1, HDAC2, HHEX, HIF1A, HOXA9, HSPB2, ITGA6, ITGB4, MAP2K2, MAPK1,
MAPK14, MAPK3, MDM2, MIR141, MIR497, MKNK1, MKNK2, MMP9, MTOR, MYC, NCBP1, NFKB1, NOS2, NPM1, PABPC1, PAK2, PARN, PIK3CG, PML, PRKCA, RHOA, RND3, SEMA3A, SNORD71, SRSF1,
STK25, STUB1, TGFB1, TLK1, TNF, TP53, TRIM22, VEGFA, XPO1
